solute:proton symporter activity (GO:0015295)
Danio rerio, FishEnrichr library GO Molecular Function 2018

Set type: genes annotated to a Gene Ontology molecular function

Genes (13):
LOC101882338, si:ch211-190o6, si:dkey-229d2, slc15a1a, slc15a1b, slc15a2, slc15a4, slc2a10, slc2a12, slc2a13b, slc2a6, slc2a8, slc33a1
